Organism: Homo sapiens
Source: Enrichr library PFOCR Pathways 2023
Set type: genes read from a pathway figure of a published paper
Resource: https://pfocr.wikipathways.org/

Genes (16):
SKI, GSC, SMAD9, TRAF6, TLX2, RUNX3, GRB2, SMAD2, PITX2, VDR, HOXC8, SMAD7, RUNX2, TFE3, SMAD4, NODAL

Gene list: PMC3377643 F2
Study: PMC3377643
